CRYM
Homo sapiens, miEAA, NPInter mature

microRNAs (29):
hsa-miR-3199, hsa-miR-922, hsa-miR-548b-3p, hsa-miR-378b, hsa-miR-16-2-3p, hsa-miR-149-3p, hsa-miR-497-3p, hsa-miR-517-5p, hsa-miR-424-3p, hsa-miR-146b-3p, hsa-miR-378c, hsa-miR-16-1-3p, hsa-miR-378a-3p, hsa-miR-589-3p, hsa-miR-761, hsa-miR-15b-3p, hsa-miR-324-3p, hsa-miR-214-3p, hsa-miR-514b-3p, hsa-miR-422a, hsa-miR-146a-3p, hsa-miR-15a-3p, hsa-miR-29c-3p, hsa-miR-634, hsa-miR-513c-5p,
hsa-miR-29a-3p, hsa-miR-195-3p, hsa-miR-29b-2-5p, hsa-miR-892b
